Organism: Sus scrofa
Source: Gene Ontology annotations
Aspect: biological process
Evidence codes: IEA electronic annotation

Genes annotated directly: involved in, IEA (4):
TNKS2, PARP2, TNKS, PARP1

GO term: protein poly-ADP-ribosylation
The transfer of multiple ADP-ribose residues from NAD to a protein amino acid, forming a poly(ADP-ribose) chain.
Identifier: GO:0070212
Synonyms: addition of poly-ADP-ribose to protein; poly(ADP-ribose) addition to protein; protein amino acid poly-ADP-ribosylation; protein poly(ADP-ribose) synthesis
Parent terms: is a post-translational protein modification
